# response to pH

Organism: Saccharomyces cerevisiae S288C
Source: Gene Ontology annotations
Aspect: biological process
Evidence codes: IGI genetic interaction; IMP mutant phenotype

Any process that results in a change in state or activity of a cell or an organism (in terms of movement, secretion, enzyme production, gene expression, etc.) as a result of a pH stimulus. pH is a measure of the acidity or basicity of an aqueous solution.

Genes annotated directly (2):
- BPH1 (Bph1p): involved in, IMP PMID:9509574
- ENA1 (Na(+)/Li(+)-exporting P-type ATPase ENA1): involved in, IGI with RIM101 PMID:12453218; IGI with CNB1 PMID:12453218

Further genes annotated to more specific terms (20):
- BCK1 (mitogen-activated protein kinase kinase kinase BCK1)
- CRZ1 (DNA-binding transcription factor CRZ1)
- DFG16 (Dfg16p)
- FRT1 (Frt1p)
- FRT2 (Frt2p)
- HAA1 (Haa1p)
- MID2 (Mid2p)
- MSN2 (stress-responsive transcriptional activator MSN2)
- MSN4 (stress-responsive transcriptional activator MSN4)
- PEA2 (Pea2p)
- RGD1 (GTPase-activating protein RGD1)
- RIM101 (alkaline-responsive transcriptional regulator RIM101)
- RIM21 (Rim21p)
- SLT2 (mitogen-activated serine/threonine-protein kinase SLT2)
- SPA2 (Spa2p)
- SPI1 (Spi1p)
- SSK1 (mitogen-activated protein kinase kinase kinase SSK1)
- VPH1 (H(+)-transporting V0 sector ATPase subunit a)
- WAR1 (War1p)
- YCR102C (uncharacterized protein)

Identifier: GO:0009268
Parent terms: is a response to abiotic stimulus
Child terms with annotated genes: response to alkaline pH (8); response to acidic pH (13); cellular response to pH (15)
